Set: apobec3d
Organism: Homo sapiens
Source: Harmonizome dataset GeneRIF Biological Term Annotations
Set type: biological term
Association: gene-biological term associations from literature-supported statements describing functions of genes
Measurement: association by literature curation
apolipoprotein B mRNA editing enzyme, catalytic polypeptide-like 3D. This gene is a member of the cytidine deaminase gene family. It is one of a group of related genes found in a cluster, thought to result from gene duplication, on chromosome 22. Members of the cluster encode proteins that are structurally and functionally related to the C to U RNA-editing cytidine deaminase APOBEC1 and inhibit retroviruses, such as HIV, by deaminating cytosine residues in nascent retroviral cDNA. [provided by RefSeq, Jul 2008] (NCBI Entrez Gene Database, 140564)

Genes (3):
APOBEC3D, APOBEC3F, APOBEC3G
